Compound: DCLK1-IN-1
Species: Homo sapiens
Database: DGIdb

Targets (4):
- DCLK1 (doublecortin like kinase 1): inhibitor; GuideToPharmacology
- DCLK2 (doublecortin like kinase 2): inhibitor; GuideToPharmacology
- LRRK2 (leucine rich repeat kinase 2): inhibitor; GuideToPharmacology
- MAPK7 (mitogen-activated protein kinase 7): inhibitor; GuideToPharmacology
